Organism: Homo sapiens
Source: ChEA3, GTEx co-expression library
Content: the 300 genes whose expression follows the factor's most closely across GTEx samples

Co-expressed genes (300):
CIMIP4, GTSF1L, ACTL7A, ACTL9, IQCF1, TBC1D21, CFAP97D1, PRR30, TMEM270, RNF151, C12orf42, TEKT5, IRGC, ZNRF4, PROCA1, CIMIP2A, FBXO24, CCDC70, TSKS, CCDC185, TEX38, TRIML1, CCDC27, SUN5, SAXO1,
GARIN1B, CALR3, CCIN, ACTRT2, GAPDHS, C20orf141, IQCF3, TXNDC2, CNBD2, DRICH1, SPATA46, FTMT, LINC00927, ZC3H11D, TMEM210, TSPAN16, UBQLN3, FNDC8, C16orf82, UBL4B, LARGE-AS1, SPATA12, SUN3, TBATA, CST13P,
BANF2, C11orf65, ZBTB20-AS1, GARIN5B, SPMAP2, PLCZ1, GSG1, ODF2, TMCO2, LYZL1, PRSS54, RNF148, RGSL1, ACTL7B, SPACA4, CCT8L2, GARIN3, LYZL2, CSMD2-AS1, GARIN2, CEP295NL, SPEM1, ADAM29, TTLL8, BPIFA3,
SPATA31G1, KLHL10, ODF1, TEX35, CCDC196, MISFA, RFPL3S, SPATA31F1, SRRM5, TNP1, ASB17, FNDC11, FSCN3, DNAJB8, TEX44, IQCF2, LINC01350, SPMIP3, SPACA7, FBXO39, LINC02583, LRRC18, DAB1-AS1, DDI1, OAZ3,
SOX30, GALNTL5, TEKT3, PDCL2, SPACA1, CBY2, ACTRT3, TULP2, NT5C1B, EQTN, SPEM2, LYZL4, AKAP3, ACRV1, STPG3, LEMD1, SPACA3, TMEM239, SPATA19, HMGB4, CPA5, ERICH2, TCP11, TEX53, ISG20L2,
PRSS37, C3orf22, C10orf62, LINC01304, SMCP, ADAD1, C16orf90, CRISP2, CCDC182, TEX55, IGSF11-AS1, ABHD1, H1-7, CASC16, TBC1D28, MMEL1, IZUMO2, SAXO5, FANCD2OS, TEX46, ACSBG2, CHCT1, BOD1L2, FAM209B, ACRBP,
C10orf120, CAPZA3, LINC01095, FAM186B, ACTL10, SPATA42, FAM221B, MARCHF10, HSPA1L, SLIT1-AS1, TEKTL1, C8orf74, TTLL10, CATSPERZ, DNAJC5B, PGK2, SPMIP4, WBP2NL, SPATA3, FSCB, SMKR1, KIF2B, CCDC89, FAM209A, RPL10L,
PHACTR2-AS1, TMCO5A, EFCAB6, ZBTB20, TSACC, UBE2U, LINC00635, SPPL2C, SPATA3-AS1, LINC01760, TSGA13, C9orf153, TTLL2, ROPN1L, TPPP2, MORN3, CCDC116, SPATA31E1, RNF133, LRRC74A, CCDC63, GARIN5A, PRSS55, NSUN4, PCSK4,
PPP1R2B, VWA3B, MROH5, CLPB, OR2H1, LINC01676, SPATS1, CFAP184, MBD3L1, NUTM1, FREY1, GTSF1, SEPTIN12, FIMP1, ADIG, TEX51, SPMIP5, CT62, YBX2, TRIM42, TPD52L3, GGN, PABPC3, SMG7-AS1, BTG4,
GK2, CATSPER3, SPATA33, LELP1, ROPN1B, GABRG3-AS1, PRRX2-AS1, TSBP1, CABYR, LINC02901, TCP10L, LINC01191, SSMEM1, PWRN2, LEF1-AS1, SPATA31J1, CDIPTOSP, C1orf185, CMTM2, PRSS58, MACROD2-AS1, C16orf96, LRRC36, FAM217A, VRK3,
GOLGA2P9, RPGRIP1, NUPR2, GK3, TTC23L, ACR, SLIT2-IT1, LINC01471, MS4A6E, TTC29, DEUP1, PHF7, LINC00347, ROPN1, SPATA24, LINC01539, ZFAND4, TIMD4, LINC03156, RGS22, DRC5, MAEL, SPATA31D5P, CCDC54, SLFNL1,
CATSPER4, LINC00851, CAGE1, RNASE11, LINC00710, CYLC2, PIPSL, IL13, UBQLNL, CFAP100-DT, INSL6, ARRDC5, PCYT2, C4orf51, PRM1, RGPD4-DT, ANKMY1, SCP2D1, CCDC157, COX8C, SAXO4, PP2D1, TEX36, TEX36-AS1, LINC01553

Transcription factor: ZNF683 (zinc finger protein 683)
